Gene list: Disorders of sweat glands
Species: Homo sapiens
Database: Enrichr library PheWeb 2019
Set type: genes mapped to variants associated with a trait
Resource: http://pheweb.sph.umich.edu/

Genes (15):
- CNTN4 (contactin 4)
- CSMD1 (CUB and Sushi multiple domains 1)
- DPYD (dihydropyrimidine dehydrogenase)
- EFNA5 (ephrin A5)
- FEZF1 (FEZ family zinc finger 1)
- FSHR (follicle stimulating hormone receptor)
- H6PD (hexose-6-phosphate dehydrogenase/glucose 1-dehydrogenase)
- HLA-B (major histocompatibility complex, class I, B)
- MTMR10 (myotubularin related protein 10)
- NFATC1 (nuclear factor of activated T cells 1)
- RAD23B (RAD23 nucleotide excision repair protein B)
- SEL1L (SEL1L adaptor subunit of SYVN1 ubiquitin ligase)
- SQOR (sulfide quinone oxidoreductase)
- TPO (thyroid peroxidase)
- TRPM1 (transient receptor potential cation channel subfamily M member 1)
